Organism: Homo sapiens
Source: Harmonizome dataset GO Biological Process Annotations 2025
Set type: biological process
Association: gene-biological process associations from curated gene annotations
Measurement: association by literature curation

Genes (7):
LEP NENF PPARA GFRAL GDF15 CARTPT SPX

Set: negative regulation of response to food
Any process that stops, prevents, or reduces the frequency, rate or extent of a response to a food stimulus. (Gene Ontology, GO_0032096)
Link: http://amigo.geneontology.org/amigo/term/GO:0032096
